# painful

Organism: Homo sapiens
Source: Harmonizome dataset GeneRIF Biological Term Annotations
Set type: biological term
Association: gene-biological term associations from literature-supported statements describing functions of genes
Measurement: association by literature curation

Genes (29):
ACTA2 ANK3 BDKRB1 BDNF CCN2 CNR1 CNTF COL1A1 COMT FGA GCH1 GLO1 GRIN1 HTR2C IL6 MPZ PTGS2 SCN10A SCN11A SCN4A SCN8A SCN9A SERPINF1 SLC6A4 TACR1
TOR1A TRPA1 TRPV1 VEGFA
